Organism: Homo sapiens
Source: GenCC gene-disease validity submissions

Genes (1):
- PLA2G4A (phospholipase A2 group IVA): limited (autosomal recessive, Ambry Genetics); moderate (autosomal recessive, ClinGen) PMID:1904318 PMID:12163563; strong (autosomal recessive, Labcorp Genetics (formerly Invitae)) PMID:18451993 PMID:21247147; supportive (autosomal recessive, Orphanet) PMID:18451993 PMID:25102815; 1 more

Disease: cytosolic phospholipase-A2 alpha deficiency associated bleeding disorder
Identifier: MONDO:0018794
